PMC2151384__F2
Homo sapiens, Harmonizome dataset PFOCR Pathway Figure Associations 2024

CON and NR samples; black/white boxes denote genes not detected on the human genechip with baboon RNA generated probe (Pathway Figure Optical Character Recognition, )

Study: PMC2151384
Link: https://pfocr.wikipathways.org/figures/PMC2151384__F2.html
Set type: pathway
Association: protein-pathway associations extracted from figures in published literature
Measurement: association by literature curation

Genes (11):
- EIF4E (eukaryotic translation initiation factor 4E)
- EIF4B (eukaryotic translation initiation factor 4B)
- TSC1 (TSC complex subunit 1)
- RICTOR (RPTOR independent companion of MTOR complex 2)
- MTOR (mechanistic target of rapamycin kinase)
- STAT3 (signal transducer and activator of transcription 3)
- TSC2 (TSC complex subunit 2)
- PDK1 (pyruvate dehydrogenase kinase 1)
- RHEB (Ras homolog, mTORC1 binding)
- LEPR (leptin receptor)
- HIF1A (hypoxia inducible factor 1 subunit alpha)
